Smooth muscle cell, Epidermis
Homo sapiens, CellMarker 2.0

Cell Ontology: CL:0000192
Papers: Single-cell transcriptome profiling of an adult human cell atlas of 15 major organs. Genome biology 2020 (PMID 33287869)
Tissue: Epidermis
Condition: normal

Marker genes (2):
- MMP2 (matrix metallopeptidase 2): review (PMID 33287869)
- ACTA2 (actin alpha 2, smooth muscle): review (PMID 33287869)
